Gene list: Sarcoma botryoides
Species: Homo sapiens
Database: Enrichr library Rare Diseases AutoRIF ARCHS4 Predictions
Set type: genes associated with a disease
Resource: https://amp.pharm.mssm.edu/geneshot/

Genes (200):
ABL1, ACIN1, ACLY, AHCY, AMOTL1, ANAPC1, ANKRD52, ANLN, AP2B1, ARHGAP11A, ASCC3, ATAD2, ATP2A2, BAZ1B, BLTP2, CAD, CALR, CANX, CAPRIN1, CARM1, CCAR2, CDC42BPB, CDH15, CDK12, CHD4,
CHRND, CHRNG, CKAP5, CLIC4, CNOT1, CSNK2A1, CTNNA1, CTNNB1, CTNND1, DAG1, DDB1, DDX42, DHX9, DIDO1, DOCK1, DYNC1H1, EIF3A, EIF3B, EIF4G1, EMC1, EP400, ETF1, FAM168B, FGFR4, FKBP10,
FOXM1, FRAS1, FUBP3, FUS, FXR1, GANAB, GATAD2A, GCN1, GPR107, GTF2I, GTF3C1, HCFC1, HDGF, HDLBP, HEATR1, HNRNPA2B1, HNRNPA3, HNRNPK, HNRNPL, HNRNPU, HNRNPUL1, HSPA9, HUWE1, HYOU1, IARS1,
ICE1, ICMT, IGF2BP3, ILF3, INCENP, IPO5, IPO7, IQGAP3, KDM1A, KDM3B, KDM5C, KHSRP, KIF5B, KIFC1, KPNB1, LAMC1, LARP1, LMNB1, LMNB2, LRP6, LRPPRC, LRRC59, MCM4, MDC1, MDN1,
MED1, MKI67, MLEC, MTOR, MYBBP1A, NAA50, NACC1, NCAPD2, NCAPG2, NFE2L1, NOMO1, NONO, NOP9, NSD2, NSUN2, NT5DC2, NUFIP2, NUP153, NUP188, NUP205, OLFML3, OSBP, PABPC4, PARP1, PIP5K1A,
PKM, PLCG1, POLR2A, POM121, PPM1G, PRKDC, PRPF8, PRRC2A, PRRC2B, PSMD3, PSME4, PTBP1, PTPN11, PTPN14, RAD21, RAD23B, RANBP2, RAPSN, RBM12, RCC2, SEPTIN2, SERBP1, SETD7, SF3B3, SFPQ,
SLC7A1, SMARCC1, SMARCD1, SMC1A, SMG5, SMPD4, SND1, SNRNP200, SPAG5, SRCAP, SRSF1, SSRP1, STAC3, STIP1, SUPT6H, SYNCRIP, TAF15, TEAD1, TEAD4, TICRR, TNPO1, TOPBP1, TPM2, TPM4, TPX2,
TRIM28, TRIO, TRIP12, TRRAP, U2AF2, UBA1, UBA2, UBAP2L, UBE3C, UBE4B, UBFD1, UBP1, UBQLN1, UBR4, UGGT1, URB1, USP5, VCL, VCP, WDR5, WWC2, XPO1, XPOT, YBX1, YES1
